Organism: Homo sapiens
Source: Alliance of Genome Resources disease annotations
Evidence codes: IAGP association of genotype and phenotype; IEA electronic annotation

Associated genes (1):
- COL2A1: implicated via orthology, IEA based on Col2a1 (Mmu) | implicated, IAGP

Disease: achondrogenesis type II
An achondrogenesis that has material basis in mutations in the COL2A1 gene which results in underdeveloped lungs, hydrops fetalis, a prominent forehead and abnormal ossification of the located in vertebral column or located in pelvis.
Identifier: DOID:0080056
Synonyms: ACG2; achondrogenesis, Langer-Saldino type; achondrogenesis type 2; achondrogenesis type 2 or hypochondrogenesis; chondrogenesis imperfecta; Langer-Saldino achondrogenesis
Parent terms: is a autosomal dominant disease; is a achondrogenesis; is a achondroplasia
